Boucher-Neuhauser syndrome
Saccharomyces cerevisiae S288C, Alliance of Genome Resources disease annotations

A syndrome characterized by spinocerebellar ataxia, hypogonadotropic hypogonadism, and chorioretinal dystrophy that has material basis in homozygous or compound heterozygous mutation in PNPLA6 on 19p13.2.

Identifier: DOID:0111265
Synonyms: ataxia-hypogonadism-choroidal dystrophy syndrome; BNHS; chorioretinal dystrophy, spinocerebellar ataxia, and hypogonadotropic hypogonadism
Parent terms: is a autosomal recessive disease; is a hypogonadism; is a syndrome; is a fundus dystrophy; is a Spinocerebellar Ataxias
Evidence codes: IEA electronic annotation

Associated genes (1):
- NTE1 (lysophospholipase): implicated via orthology, IEA based on PNPLA6 (Hsa), sws (Dme)
